Transcription factor: ZNF415 (zinc finger protein 415)
Species: Homo sapiens
Database: ChEA3 tissue library, upper GI
Content: genes co-expressed with the factor in samples of this tissue

Co-expressed genes (300):
FABP5P2, EEF1GP8, RP11-270C12.3, RP11-572F4.1, AP000361.2, RPL5P11, ZSCAN32, RPL7AP34, RP11-106J23.1, SURF2, RPS2P24, HLA-DRB6, CTD-2651B20.2, RP11-16E23.4, SPRY4, SNCG, TMEM100, PDE11A, MTFR1L, PMS2CL, MIA, NDST4, TEX56P, RP11-140L24.3, SLCO1C1,
CYS1, RIMKLBP2, RPL5P14, CCDC102A, SLC25A46, SHISA7, RPL7AP31, ILKAP, ZNF540, NT5C3A, RP11-15H20.8, RPL23AP52, CLCF1, RP11-244E17.1, RP5-1028K7.3, RP11-624D20.1, ARMH3, RP11-706O15.8, NOSIP, MCTS2, CTD-2550O8.7, ATXN7L1, PECR, EIF4ENIF1, TERB2,
POTEJ, BTNL2, ASPSCR1, RGR, ATP1B4, TMSB10P2, GUCY1B1, SMIM3, P4HTM, FGF18, AMOT, RPL23AP2, RP11-64K12.1, POGLUT2, RCC1L, RPL4P6, RP11-883G10.1, RRAGD, BGLAP, RHOBTB1, CISH, KRT42P, MTMR7, MFAP4, AC005086.2,
RP11-734J24.1, SYCP2L, SIRPB1, CLTCL1, LRP1B, TMEM64, FAM50B, TAFA2, SCML1, HSPB1P1, SMIM13, RPL23AP34, EEF1GP5, MSTO1, ZNF253, RP11-324J13.1, L3HYPDH, MEX3B, TLR10, RPL13AP23, RPL21P43, RP11-2H8.4, RP11-848P1.9, RAB28P5, KIAA1549L,
ASB9, TBX2, CFAP68, UTP14C, JAKMIP3, AIPL1, ABCG4, HSPA12A, RP11-79E3.1, RP11-211G3.2, GJC3, RP11-15B24.5, FBLIM1, C10orf143, FOXF2, RPSA2, HNRNPA1L3, RPS24P17, RP11-159H22.1, SERTM1, PILRB, RPS7P10, MRPL36, RPL6P8, RP11-405L18.4,
PPIC, RPS18P13, STBD1, DENND4B, SP110, ZNF329, MS4A14, TFPT, RP11-17M15.2, EIF4A1P9, LIN37, SCNN1D, ST20-MTHFS, XXBAC-B33L19.15, TCEAL8, RPL29P25, SCIMP, AAMDC, RPS2P55, TXLNG, SLC16A12, TSHZ3, RP11-849F2.7, GADD45GIP1, CHIT1,
RP11-278J20.2, KNG1, TECTA, RP11-54D18.4, SPMIP5, LRRC37A3, DDX47, PSMG3, TRIM3, TRIM52, PPY, RP11-270M14.1, ZNHIT6, RP11-889L3.4, DZIP1, EFNA4, CGA, RP11-67P15.1, SLC37A4, RPL18AP16, CCNY, LRRC37A6P, RPS18P12, RP11-335G20.7, SNTB2,
FRG2, ZBTB35, RFX1, NRSN2, TMEM256-PLSCR3, RP3-468K18.5, DONSON, C1QTNF5, ANKRD30BP2, CHSY1, BOLL, TACR3, ADAMTSL4, VPS4A, STIMATE-MUSTN1, DAD1, SPSB3, RLF, NUP85, SMAD9, KHDRBS2, CYP3A43, DPM3, F2R, H2BC19P,
ZNF43, MMP2, PPM1F, ZNF737, ZNF180, AC092933.3, GNB3, BMS1P12, CENPT, RRN3P1, FAM124A, PAQR5, NPY1R, HESX1, CAMK2D, HTR2A, TMEM39B, MDP1, RP11-1070B7.1, CABCOCO1, LARP7P3, CTD-3233P19.7, TESPA1, EMG1, IMPDH1,
RPL21P17, FAM178B, ANAPC10, AGGF1, CMC1, PPP2R5A, PRRG2, ARMC7, MACROD1, LCA5, SMO, SETMAR, SPAG4, SARS2, CROCCP2, TMEM204, RP11-777B9.1, TBC1D3F, RP11-56H7.2, ATP5MC1P7, CTD-2509G16.1, CTC-451P13.1, PRKAR1B, ATP6V1F, SLC44A3-AS1,
AMN1, ERAL1, PGM3, IDO2, L34079.2, RPS3P7, RP11-470B22.1, TUT7, RP11-419L20.2, AL161905.1, GNB1L, NCKAP5, PCCB, RP11-75A9.3, RPS4XP7, CH17-431G21.1, RP11-864I4.1, SFT2D1, PNRC2, HNRNPH1P1, KRT8P40, RPL21P33, ZNF500, AC008171.1, SRPK2P1,
ADCYAP1R1, LYLDT1, ATP6V0D2, HNRNPA1P37, MARCHF2, RPL35P2, PSMB8, NRM, LINC00674, PAIP2B, CTD-2027I19.2, MINDY1, CDH10, ILK, PRMT7, SLC9C1, GLT8D2, AC019181.3, TRERF1, AC136289.1, CLEC2B, PIH1D1, C1orf146, NDUFA13, SMIM10
